Organism: Homo sapiens
Source: miEAA, miRPathDB GO Biological process mature

microRNAs (1):
hsa-miR-6748-3p

microRNA set: proximal/distal axis specification
